# Cleft Palate

Organism: Homo sapiens
Source: Enrichr library PhenGenI Association 2021
Set type: genes mapped to variants associated with a trait
Resource: https://www.ncbi.nlm.nih.gov/gap/phegeni

Genes (115):
- ABCA4 (ATP binding cassette subfamily A member 4)
- ADCY9 (adenylate cyclase 9)
- AQP8 (aquaporin 8)
- ARID3B (AT-rich interaction domain 3B)
- C17orf67 (chromosome 17 open reading frame 67)
- C8orf48 (chromosome 8 open reading frame 48)
- CDC42EP3 (CDC42 effector protein 3)
- CHRAC1 (chromatin accessibility complex subunit 1)
- CLK3 (CDC like kinase 3)
- CMSS1 (cms1 ribosomal small subunit homolog)
- COL8A1 (collagen type VIII alpha 1 chain)
- CREBBP (CREB binding lysine acetyltransferase)
- CRTAC1 (cartilage acidic protein 1)
- CUX2 (cut like homeobox 2)
- CYRIA (CYFIP related Rac1 interactor A)
- DCAF4L2 (DDB1 and CUL4 associated factor 4 like 2)
- DEPDC5 (DEP domain containing 5, GATOR1 subcomplex subunit)
- DICER1 (dicer 1, ribonuclease III)
- DLG1 (discs large MAGUK scaffold protein 1)
- EBF1 (EBF transcription factor 1)
- EFHD1 (EF-hand domain family member D1)
- EIF4B (eukaryotic translation initiation factor 4B)
- FAABTP (fatty acid amide binding transmembrane protein)
- FGF10 (fibroblast growth factor 10)
- FGFR1 (fibroblast growth factor receptor 1)
- FILIP1L (filamin A interacting protein 1 like)
- GADD45G (growth arrest and DNA damage inducible gamma)
- GIGYF2 (GRB10 interacting GYF protein 2)
- GNB1L (G protein subunit beta 1 like)
- GOSR2 (golgi SNAP receptor complex member 2)
- GRHL3 (grainyhead like transcription factor 3)
- HNRNPA1P4 (heterogeneous nuclear ribonucleoprotein A1 pseudogene 4)
- HSPE1P1 (heat shock protein family E (Hsp10) member 1 pseudogene 1)
- HULC (hepatocellular carcinoma up-regulated long non-coding RNA)
- IRF6 (interferon regulatory factor 6)
- KCNA2 (potassium voltage-gated channel subfamily A member 2)
- KCNS2 (potassium voltage-gated channel modifier subfamily S member 2)
- KIAA2013 (KIAA2013)
- KRT18 (keratin 18)
- LCMT1 (leucine carboxyl methyltransferase 1)
- LINC00640 (long independently transcribed non-coding RNA 640)
- LINC00824 (long independently transcribed non-coding RNA 824)
- LINC00977 (long independently transcribed non-coding RNA 977)
- LINC01080 (long independently transcribed non-coding RNA 1080)
- LINC01091 (long independently transcribed non-coding RNA 1091)
- LINC01111 (long independently transcribed non-coding RNA 1111)
- LINC02898 (long independently transcribed non-coding RNA 2898)
- LOC102467655
- MAFB (MAF bZIP transcription factor B)
- MARK2P11 (MARK2 pseudogene 11)
- MIR4268 (microRNA 4268)
- MIR6819 (microRNA 6819)
- MKNK2 (MAPK interacting serine/threonine kinase 2)
- MMP20 (matrix metallopeptidase 20)
- MMP27 (matrix metallopeptidase 27)
- MRPL9P1 (mitochondrial ribosomal protein L9 pseudogene 1)
- MSX1 (msh homeobox 1)
- MTMR3 (myotubularin related protein 3)
- MYCN (MYCN proto-oncogene, bHLH transcription factor)
- MYH9 (myosin heavy chain 9)
- MYL2 (myosin light chain 2)
- NAA25 (N-alpha-acetyltransferase 25, NatB auxiliary subunit)
- NIPAL3 (NIPA like domain containing 3)
- NOG (noggin)
- NRG1 (neuregulin 1)
- NTN1 (netrin 1)
- OFCC1 (orofacial cleft 1 candidate 1 (pseudogene))
- PA2G4P6 (proliferation-associated 2G4 pseudogene 6)
- PAPPA (pappalysin 1)
- PAX7 (paired box 7)
- PIK3R5 (phosphoinositide-3-kinase regulatory subunit 5)
- PIRAT1 (PU.1 (SPI1) induced regulator of S100A8 and S100A9 alarmin transcription 1)
- POU5F1 (POU class 5 homeobox 1)
- PSORS1C3 (psoriasis susceptibility 1 candidate 3)
- PTCH1 (patched 1)
- PTPN11 (protein tyrosine phosphatase non-receptor type 11)
- RAD54B (RAD54 homolog B)
- RALYL (RALY RNA binding protein like)
- RCAN3AS (RCAN3 antisense RNA)
- RNF24 (ring finger protein 24)
- RNU5E-4P (RNA, U5E small nuclear 4, pseudogene)
- RPL15P2 (ribosomal protein L15 pseudogene 2)
- RPL21P50 (ribosomal protein L21 pseudogene 50)
- RPL21P62 (ribosomal protein L21 pseudogene 62)
- RPL23P4 (ribosomal protein L23 pseudogene 4)
- RPL29P12 (ribosomal protein L29 pseudogene 12)
- RPS26 (ribosomal protein S26)
- SALL4 (spalt like transcription factor 4)
- SEMA4D (semaphorin 4D)
- SETP2 (SET pseudogene 2)
- SFI1 (SFI1 centrin binding protein)
- SGCZ (sarcoglycan zeta)
- SHROOM3 (shroom family member 3)
- SHTN1 (shootin 1)
- SLC25A21 (solute carrier family 25 member 21)
- SLC2A9 (solute carrier family 2 member 9)
- SOX5P1 (SOX5 pseudogene 1)
- SPRY2 (sprouty RTK signaling antagonist 2)
- STK3 (serine/threonine kinase 3)
- STX18-AS1 (STX18 antisense RNA 1 (head to head))
- SYT14 (synaptotagmin 14)
- TAF1B (TATA-box binding protein associated factor, RNA polymerase I subunit B)
- TANC2 (tetratricopeptide repeat, ankyrin repeat and coiled-coil containing 2)
- TECRP2 (trans-2,3-enoyl-CoA reductase pseudogene 2)
- TFAP2A (transcription factor AP-2 alpha)
- TMCO4 (transmembrane and coiled-coil domains 4)
- TP63 (tumor protein p63)
- TRAPPC9 (trafficking protein particle complex subunit 9)
- UBL7 (ubiquitin like 7)
- UGT3A2 (UDP glycosyltransferase family 3 member A2)
- UTP25 (UTP25 small subunit processome component)
- VAX1 (ventral anterior homeobox 1)
- VIRMA (vir like m6A methyltransferase associated)
- VPS13B (vacuolar protein sorting 13 homolog B)
- YWHAQ (tyrosine 3-monooxygenase/tryptophan 5-monooxygenase activation protein theta)
